gastrula cell
Danio rerio, Alliance of Genome Resources curated wild-type expression

A cell of the embryo in the early stage following the blastula, characterized by morphogenetic cell movements, cell differentiation, and the formation of the three germ layers.

Identifier: ZFA:0009182
Synonyms: gastrula cells
Parent terms: is a early embryonic cell
Aspect: zebrafish anatomy

Genes expressed here (6):
- amotl2a (angiomotin like 2a): (Gastrula:Shield, RNA in situ) PMID:17293535
- bmp4 (bone morphogenetic protein 4): (Gastrula:Shield, RNA in situ) PMID:33063835
- bmp7a (bone morphogenetic protein 7a): (Gastrula:Shield, RNA in situ) PMID:10662635
- chrd (chordin): (Gastrula:Shield, RNA in situ) PMID:32267837
- eve1 (even-skipped-like1): (Gastrula:Shield, RNA in situ) PMID:33063835
- gata2a (GATA binding protein 2a): (Gastrula:Shield, RNA in situ) PMID:33063835
